bub1-bub3 complex
Mus musculus, Gene Ontology annotations

Protein complex that associates with the kinetochores.

Identifier: GO:1990298
Parent terms: is a protein-containing complex
Aspect: cellular component
Evidence codes: IBA biological aspect of ancestor

Genes annotated directly (1):
- Bub3 (BUB3 mitotic checkpoint protein): part of, IBA
